Organism: Xenopus tropicalis
Source: Alliance of Genome Resources disease annotations
Evidence codes: IEA electronic annotation

Associated genes (1):
- taf4 (TATA-box binding protein associated factor 4): implicated via orthology, IEA based on TAF4 (Hsa)

Disease: autosomal dominant intellectual developmental disorder 73
An autosomal dominant intellectual developmental disorder characterized by impaired intellectual development that ranges from mild to severe, speech delay, behavioral abnormalities, and nonspecific dysmorphic facial features that has material basis in heterozygous mutation in the TAF4 gene on chromosome 20q13.
Identifier: DOID:0061046
Synonyms: MRD73; T4ND; TAF4-RELATED DISORDERS; TAF4-related NDD; TAF4-related neurodevelopmental disorder
Parent terms: is a autosomal dominant intellectual developmental disorder
